Organism: Rattus norvegicus
Source: Rat Genome Database disease ontology annotations
Evidence codes: ISO sequence orthology

Genes annotated directly (1):
- Hbb-b1 (hemoglobin, beta adult major chain): ISO from OMIM; ISO from ClinVar PMID:10846826

Disease: Methemoglobinemia, Beta-Globin Type
Identifier: DOID:9000792
Synonyms: erythremia, beta-globin type; methemoglobinemia, beta type
Parent terms: is a methemoglobinemia
